# NORDIHYDROGUAIARETIC ACID

Organism: Homo sapiens
Source: Probes & Drugs

Targets (44):
- FOS (Fos proto-oncogene, AP-1 transcription factor subunit): biochemical pActivity 8.1
- MEX-5: biochemical pActivity 5.06
- KDM4E (lysine demethylase 4E): biochemical pActivity 4.55
- ALOX5 (arachidonate 5-lipoxygenase): biochemical pActivity 6.92; cellular pActivity 4.46
- SNCA (synuclein alpha): biochemical pActivity 6.67
- POS-1: biochemical pActivity 4.58
- HPGD (15-hydroxyprostaglandin dehydrogenase): biochemical pActivity 4.88
- HIF1A (hypoxia inducible factor 1 subunit alpha): biochemical pActivity 5.3
- OLR1 (oxidized low density lipoprotein receptor 1): biochemical pActivity 4.97
- AR (androgen receptor): cellular pActivity 4.41
- ALDH1A1 (aldehyde dehydrogenase 1 family member A1): biochemical pActivity 4.78
- ALOX15B (arachidonate 15-lipoxygenase type B): biochemical pActivity 4.92
- CYP19A1 (cytochrome P450 family 19 subfamily A member 1): biochemical pActivity 7.96
- RECQL (RecQ like helicase): biochemical pActivity 5.55
- LTB4R (leukotriene B4 receptor): biochemical pActivity 7.07
- JUN (Jun proto-oncogene, AP-1 transcription factor subunit): biochemical pActivity 8.1
- ESR1 (estrogen receptor 1): biochemical pActivity 4.65
- HSD17B1 (hydroxysteroid 17-beta dehydrogenase 1): biochemical pActivity 5.26
- TDP1 (tyrosyl-DNA phosphodiesterase 1): biochemical pActivity 5.55
- FBXO3 (F-box protein 3): biochemical pActivity 4.65
- HPL: biochemical pActivity 4.3
- FFP: biochemical pActivity 4.25
- TTR (transthyretin): biochemical pActivity 5.07
- GPR119 (G protein-coupled receptor 119): cellular pActivity 5.45
- IGF1R (insulin like growth factor 1 receptor): biochemical pActivity 6.05
- ALOX15 (arachidonate 15-lipoxygenase): biochemical pActivity 6.28
- ALOX12 (arachidonate 12-lipoxygenase, 12S type): biochemical pActivity 5.3
- HSD17B10 (hydroxysteroid 17-beta dehydrogenase 10): biochemical pActivity 5.1
- HSP90AB1 (heat shock protein 90 alpha family class B member 1): biochemical pActivity 5.58
- TP53 (tumor protein p53): biochemical pActivity 4.5
- MAPK1 (mitogen-activated protein kinase 1): biochemical pActivity 4.4
- PTGS2 (prostaglandin-endoperoxide synthase 2): biochemical pActivity 4.52; cellular pActivity 4.85
- GPR65 (G protein-coupled receptor 65): cellular pActivity 5.63
- FPR3 (formyl peptide receptor 3): cellular pActivity 5.52
- REP: biochemical pActivity 5.59
- MAPT (microtubule associated protein tau): biochemical pActivity 4.78
- TRPA1 (transient receptor potential cation channel subfamily A member 1): cellular pActivity 4.46
- HSP90AA1 (heat shock protein 90 alpha family class A member 1): biochemical pActivity 5.58
- PTGS1 (prostaglandin-endoperoxide synthase 1): biochemical pActivity 4.52; cellular pActivity 4.85
- GPR183 (G protein-coupled receptor 183): cellular pActivity 5.44
- LOXA: biochemical pActivity 6.3
- CYP3A4 (cytochrome P450 family 3 subfamily A member 4): biochemical pActivity 4.9
- HSD17B2 (hydroxysteroid 17-beta dehydrogenase 2): biochemical pActivity 6.42
- HSF1 (heat shock transcription factor 1): cellular pActivity 5.63
